Organism: Homo sapiens
Source: Enrichr library ENCODE Histone Modifications 2015 (part 1 of 2)
Set type: genes marked by a histone modification in a cell type, from ChIP-seq
Resource: http://genome.ucsc.edu/ENCODE/downloads.html

Genes (3617):
METTL25, TGOLN2, VPS53, MAP4, RBIS, FPGT, C1orf216, TRMT13, RPL36, ARAF, SP140L, EFCAB7, ANXA2, YWHAG, NSMAF, SV2A, MIR30A, DIS3L2, FAM167B, KDM6B, MTERF2, THG1L, NPR3, TUBG1, SLC39A9,
SDHC, SGK3, HEXA, PPP2CB, FLRT3, CORO1B, ANGEL2, CHLSN, PRH1-PRR4, CWC27, LOC100128252, ZNF808, FOXL1, FOXC2, ZNF528, CCDC138, IGHMBP2, NELFA, TSPYL1, EFNB1, SUCO, HIGD2A, MIMS1, LRRC40, LDAF1,
SKA3, TYW1, WSB2, BDNF-AS, UBAP2, C12orf57, HNRNPA1L2, ATG4C, FRAT1, GET3, UQCRC2, MIR4665, SLC22A4, PROS1, SNORD45B, SEC61G, HSPB7, CCDC169-SOHLH2, STX3, UTP25, HIGD1A, CUTC, TAF9, PCDHGC5, SNORD27,
ATOSA, NAPEPLD, KRABD1, PITPNC1, RPLP1, CLCN3, PPIL4, MIR214, ARID2, COG5, P3H3, GGH, CYP2S1, LOC100128682, CCDC174, NR1H2, BPHL, ZBED3, YIF1B, SERGEF, SIRT1, YAE1, ARMCX5-GPRASP2, SRP9, TMEM60,
CDCA4, RPP40, SETD9, MIR4442, RAB29, NCAPH, COX15, SNORD104, SH2B1, MPZL3, LEKR1, TTTY16, SMIM26, RPL39, DEPP1, CCDC159, OXLD1, ZSCAN2, NSUN4, NME1, MAP3K6, RPS25, GCNT2, KIAA0825, TCP11L2,
H2AC15, DIS3L, RPL29, IRAK1BP1, LIG4, ID3, NDUFAF4, JADE2, AP4E1, PLA2G12A, KHDRBS1, CEP192, MIR3655, AR, EZH2, ZNF8, RNGTT, DUT, DCBLD2, HDHD2, RP1, EBI3, CHCHD3, POC1B-GALNT4, ZNF33B,
ACAT2, TRAPPC2B, MYPN, DAPK3, NEK2, PLOD1, PARP14, CDK13, ZBED5, SASH1, ARHGEF17, MPC1, SLC30A6, ZMYND10, AIMP1, RPL23A, TMEM8B, FRYL, ZNF132, GUSBP5, SNRPC, DRP2, RNMT, ZNF619, TBC1D22A,
DMAC2L, LINC-PINT, NSMCE3, RHBDL2, ZNF721, TBX5, FAM135A, TRPM7, ZNF780A, CWC22, ZNF486, RAB23, RMRP, WDR13, SAP30BP, PIN4, CTDNEP1, PHF14, CEP104, COL1A2, MGC2752, LOC100132707, RIMOC1, CLHC1, LINC01465,
LOC400548, GSTT1, STK26, TXNIP, CD46, ANKRD53, HYI, CPNE2, ZNF827, TRAPPC11, ARID5B, IFI35, PILRB, TRAP1, CIPC, NUP188, BABAM2, AXDND1, MYL6B, SNORA65, CTDP1, GRIPAP1, QRSL1, SPAG7, KIF9-AS1,
ZSCAN30, TRIM56, SGMS1, SUPT6H, H4C9, LOC100289650, IL15, OCRL, PLAG1, AGPS, RPSAP52, SCARNA16, UTP14A, LOC100131655, H2AC11, RSPH14, SYF2, HERPUD2, MIR4754, SPAG8, SNRNP25, CH25H, TCF7L2, TRAPPC2, PTGR3,
ZNF133, BTN2A2, CDC5L, SLC17A5, MTF1, SRRD, CAPN1, CSTF1, NFKBIZ, ADCK5, SETD2, TRPA1, FUT4, H3C4, IL6, SLC26A6, LONP2, TYW5, HMG20A, GGCT, ACTG1, LIG3, RSAD1, LCLAT1, SMCHD1,
ITFG2, JAG1, BLOC1S5, VPS51, CNNM2, RFK, EIF3E, PEX26, RNASEL, TRAPPC8, BCL10, SCNM1, FTO, CCDC102B, PNKD, LRCH3, LOC339529, PPIL1, C22orf39, CPOX, IFT74, UBQLN2, COL8A1, TRIM52, NUF2,
TRAPPC4, MADD, FNDC3A, CHN1, CEP350, PHF11, HAX1, SMAGP, NPHP3-AS1, RAD23B, PLS3, EIF3B, EREG, TXLNB, HSPD1, SLC35E1, NDUFA9, IFT52, MBTPS1, PSMD1, SLC25A20, NTPCR, CCT2, FAM161B, MED20,
FBN1, CLOCK, LOC387723, LZTR1, NIPA2, NSMCE2, COPS8, GSK3B, NOVA1, FMO5, EXO1, SNX3, JTB, FARSB, HCFC1, KLHL18, GBE1, NAXE, CCT7, BTN2A1, INVS, SPTSSA, MRPS16, PARP2, MIR663A,
PGBD1, ZNF79, TCF25, TM9SF4, LOC100270804, KRIT1, NTRK1, SYNGR4, LIAS, ARHGAP6, ADAM12, PDK3, AGA, TMEM161B, CPA4, PRR13, MIR1469, PRRG1, MOB3A, LOC284648, TYMSOS, IGFBP7, MIR4645, WDR75, LYRM4,
SNORD55, TIMM13, CIBAR1, ATG12, ZMYND12, LOC100506451, TPRA1, TMEM230, DYNLT2B, TMEM131, KIAA0408, ZNF562, ARID1B, C2orf76, XAF1, PSMD3, TOR2A, PNP, HEATR6, TTI2, NME1-NME2, RANBP1, TMUB2, SPCS2, NUDT5,
TEAD3, KLF12, PKD1L1-AS1, CAMK2D, ANAPC7, CASP8AP2, SLC36A1, MIR4657, GOLGA3, IDH3B, CAMLG, C16orf86, MARCKS, LRIF1, SNORD42B, PARD3B, CNN1, MVD, MXD3, GPRC5A, TMEM147, RAD54B, LAPTM4B, COMMD6, ZNF252P-AS1,
DMXL1, IPO11, KLHL41, SND1, PRXL2B, CEP41, ZNF559-ZNF177, PLA2G4A, MANEA, DNAH6, ZNF593, BSCL2, MYLK-AS1, MIR191, MLLT10P1, HCFC1R1, PRKAB2, BMAL2, CDK11A, WBP1, STIMATE-MUSTN1, HNRNPH2, ZNF582, ADPRM, PAN3-AS1,
NNMT, CACNA2D1, HNMT, OSTM1, C4orf36, ZNF335, UQCR10, C3orf38, ITGA4, MCRS1, YIPF1, MICAL1, CHTF8, ZNF43, RAB11B, AKAP7, RASA2, MC1R, ZNF581, ZBTB3, PIGS, YIPF6, DPF3, RUNX1T1, WDR27,
DORIP1, SLC43A2, GRWD1, H2BC10, ZNF684, LOC100505702, ACTR5, DCUN1D2, VDAC2, PNPLA4, CLUH, ZNF143, GOLIM4, LOC100507127, RNF7, PCDH9, MIF, MON1B, RAD23A, CHAC2, AP5M1, LINC00472, COQ7, ZNF417, LANCL2,
OGFOD1, SPAG4, MED23, RIOK1, ZDHHC5, PDCD6, ARSJ, E2F2, PCDHGB2, DYM, ZNF761, DNAJA3, RWDD2B, RPL15, TADA2A, MRM3, RAD54L, TAF1B, LRTOMT, JUN, SEC22C, LOC386758, IDI1, NDUFB1, RNF167,
DNAI3, WDR44, HIPK3, MIR30D, LOC440028, SNRPD3, NCKAP5, NDUFB5, ZNF471, IDH3A, SPPL2A, ABCG2, TPP2, SNORA50C, CDK11B, SOS2, ANAPC1, ZNF260, OSCP1, PLSCR3, DUSP18, DSE, PECR, EIF1, IPO7,
LACC1, GAR1, PMS2P5, EPCIP-AS1, THAP7-AS1, CEP162, ZNF106, TMEM80, STARD9, HARS2, NAP1L1, SERAC1, NELFCD, KDM4D, RAD51, DDX50, DBF4, NFATC2, ZNF347, DHX29, KRABD3, PSMC3IP, MYO6, CYRIB, PRPF4,
CCDC127, ZNF322, SRPX, KHDC4, BOLA3, DAP, PDCD1LG2, PLCD4, ANKRD26, MED7, SENP3-EIF4A1, CCDC134, ZXDA, YWHAB, CTSL, ZNF573, NUMA1, ACP1, ZNF718, XPO5, C15orf40, NOTCH2, UPF3B, KBTBD4, WASH2P,
MCM8, NKAPD1, SKIC3, RBM7, KRTAP1-5, ZNF414, IL20RB, NDUFAF1, ERLIN1, TNFSF15, LOC100506686, RAB4B, VEGFC, EIF3L, DMAC1, QNG1, BYSL, MRPL58, CHRM2, BCL7A, MXD1, RBM33, GLYCTK, MORC3, INTS7,
UNK, METTL27, NDUFAF8, KCNQ1OT1, HNRNPL, TIGAR, SLC2A13, PSAT1, MESTIT1, LOC100287944, CAMKMT, C3orf62, GALNT7, UBB, RNF217-AS1, TWF1, DHRS1, PSMA3, IFI16, RNF130, MALAT1, SULT1C4, ACAD11, YTHDF2, SLC2A1,
MRPL9, MICOS10, SMIM15, DNAAF11, LOC387647, NUP85, HERC3, TRIM35, TIMM22, PNRC2, IFITM1, LYPLA2, C19orf25, LOC729177, HBD, TEFM, GGPS1, LPIN1, YBX1, MDN1, TMSB15B, NUDT16, DRAM1, LAYN, AKAP13,
BBS5, TOM1L2, ADRB2, FLVCR1-DT, DNAJC9, C18ORF21, LOC728752, NDUFA5, ARHGEF26, GMPPA, OLA1, RNASEK, CLCC1, TMED1, KCTD11, FBXO42, CCDC122, SETDB1, KIF9, ERMAP, UNC79, ZEB1-AS1, ELP6, TMEM144, ATF4,
AGL, ZBTB20, ACTL10, LINC01816, JAM2, ZNF773, THNSL1, CENPO, LYSET, LUZP1, ZNF580, CREBL2, TOGARAM1, DNALI1, ZBTB37, OXCT1, SRRM1, UPF2, C8orf44, KIF18B, CEP126, CCDC15, TMX4, ZSWIM8, MRPL27,
LOC402160, TNFSF4, IWS1, HMCN1, LOC441242, BUD31, PAM, C16orf46, PLSCR1, HDAC1, SLIRP-OT1, SYCE2, ZNF263, SMARCD1, TIRAP, DISC1, TEN1, CDK12, DDX19B, ANKIB1, IFIT1, PYGO1, PTK2B, TIMM50, NFKB1,
DCAF17, RPP25L, POLE4, TBCD, ZNF787, IRAK4, MED6, CHRNA1, RNF135, TUFT1, ANG, MATCAP2, TMEM135, SSR1, VAMP1, EDEM2, MIR3978, KDM5A, MIR4492, TMEM17, GAB1, ADM, APTX, MNS1, PRICKLE3,
EDRF1, TESK2, TRIAP1, CCDC59, FES, DNAAF4-CCPG1, PCNX4, ITGB1BP2, UBE2I, SETD1A, SPATS2, LOC100132273, MIR3654, JRKL, EMC4, RO60, PRORP, DFFB, MITD1, SNORA3B, PBLD, CYBC1, COQ5, SEC31A, GPR75,
ZBTB5, MCC, CASS4, SHLD2, MIR425, ALKBH6, LOC100630918, MAGI2, ZNF420, SSH2, COL6A4P1, FBXO4, XPC, LACTB, LOC100289178, ZNF714, ZNF613, EEF1B2, SNORD139, ACTRT3, NSL1, HSPA12A, MX2, BPGM, BTAF1,
APOLD1, NEK4, RPL39L, PAN2, TP53I3, VASP, MRPS7, GPATCH2, RC3H2, TMEM91, EZH1, ELOB, MAP3K7CL, ZNF706, H2AC13, MYO19, TARS2, MRPL17, REL, STEAP2, BCAS3, QPCTL, MIR648, PPP1R37, SMIM20,
DYNLT4, AGTPBP1, MIR3649, ZNF557, CCDC85B, NADK2, TMEM14A, ZNF529, RABGGTB, IL13RA2, HMBS, ABI2, VDAC1, SPAG16, STEAP1, SHPRH, RPRD1A, CLN3, MITF, BRPF1, ARL5B, TBL1X, NR2F1-AS1, MOB4, RELCH,
SOX5, ZFP30, ESD, CAP2, SNRPE, ZNF415, DENND2C, CFAP45, ZZZ3, PPP1R8, LOC100506757, PGLS, ZNF76, LMF2, NIT1, AOX1, C4orf51, LOC100505854, IGF1R, AS3MT, TEX22, HSPB6, FILIP1, MATR3, MIR3184,
NOC4L, RRP15, ZNF814, TXNDC12, STPG2, SLC33A1, TMED4, CDC42EP3, BCO2, EXOC3-AS1, PANK4, NDUFA3, CYB561D2, PHYKPL, RPIA, CPSF2, H2BC21, TBCE, SGIP1, STXBP4, CDV3, CCS, NAP1L3, SIRT2, ARSI,
MIEN1, RPUSD4, CHERP, ANKFY1, ZNF214, IRAG1, RTKN2, DGCR6L, DVL2, PHF10, LAMTOR4, SNHG15, ARL6IP1, JMJD1C, ZNF595, LOC100129387, PHKG2, MOAP1, ATP6V0D1, CEP290, SMPD1, UBE2S, MCMDC2, LOC100268168, EEF1AKMT1,
DPF2, ZYX, WDSUB1, CDT1, CLN5, SNORD54, TSKU, ARL14EP, VPS37C, ZNF702P, CHCHD1, POLR2K, VMA22, POM121C, LOC344967, GPKOW, DTX3L, AFTPH, ITGB3BP, TUBGCP4, ZMYM1, CFAP126, VPS25, MIR3178, ING4,
GCN1, TRHDE, RHPN1-AS1, LOC100506874, ZNF32, ZBTB17, RBM15B, STAG3L4, CREM, IK, ARID3A, NUS1, CIT, DAAM2, EXOC8, HNRNPUL2-BSCL2, TEP1, FGFR1OP2, THBS2, AHCYL1, DDIT4L, KDM2A, WWOX, KNL1, DBI,
HNRNPD, ZNF577, ALPK2, MAP3K13, ABHD10, RAB22A, NSMCE4A, MMS22L, FAM185A, PHIP, MIR199A1, PEX13, HDAC2, ADAT1, ZNF391, STRIP2, AZIN1, SMIM14, KIF20A, SUPT7L, SNHG12, CCDC97, PACRGL, CUL7, ZNF749,
RBP1, RBM25, ZC3H13, MIR3613, DUSP19, RHOBTB3, SPMIP3, RPL21, SHLD1, SF3B2, HOXB3, LAP3, RAE1, MID1IP1, FBXL3, QARS, TRIM14, ATP5MK, RPL34, ATAD2, VPS39, TAOK1, BTBD9, SWT1, RETSAT,
ZC3H11A, ZNF646, CAPZA1, FOXQ1, RAP1GDS1, HSPA1L, RPL3, COA6, MAN2C1, TRPS1, CNPY2, TBK1, CLCN4, SNORD74, ZNF843, PIGL, SPHK1, SLC35F5, RHOBTB2, KIAA0319L, FAM76B, LOC100130855, RPS10-NUDT3, POC1B, FGF7,
UBXN2A, APOL6, PSG5, SNORA17B, DBIL5P, EIF3F, CNIH1, EIF3I, SP2, SLC2A12, SMG7-AS1, PARVA, MIR199A2, LOC100506713, NUCB1, KCNAB2, PRNP, PDSS2, CCDC82, YIPF3, PIR, MFSD12, ATP5F1E, SCN9A, NMB,
ARMC10, MRPL54, SIKE1, RNF123, SPIN2B, DSCC1, PLCXD2, LPP-AS2, RPL23, CDC25A, TAF4B, ATP11A, CAPN2, LOC100507086, MACROH2A2, LNPEP, AVL9, ERG28, VPS26B, FLVCR1, FLYWCH2, LOC339803, KDM3A, BMAL1, PEX11G,
TRAPPC10, DPYSL3, PMF1-BGLAP, JMJD4, STRN, CENATAC, CTNS, FER1L5, COPZ1, OR2F2, SCAF8, OGDH, HSDL2, CAPS2, ME2, PHKB, NVL, BLCAP, TMPPE, PPCS, TLE3, SPATA2, TBPL1, PRPF8, ORC6,
CYB5A, MB21D2, H2AZ2, NICN1, RPL21P28, PTTG1, CDK2AP1, TMEM106A, ARL13B, SP110, JPX, OAS3, RPL13, CIP2A, LOC100505549, THAP10, ELAC1, ANKEF1, RPS12, LOC100859930, CCDC171, CXCL2, DNAAF2, PHTF1, PSPH,
VPS8, DYNLT3, R3HDM4, BORA, NUP62, ALG14, LOC253039, PTX3, C21orf58, C8orf44-SGK3, ROM1, DYNLRB2, FST, EXOSC7, MOK, YTHDC2, PPIL3, TCEANC, USP21, ATL2, TSC1, H6PD, FLJ40852, SAMD4A, RTTN,
NCAPD3, DDX1, ASB3, NCOA3, FAM149A, PTPN13, ITPR1, ZNF462, MIR3936HG, DNAJC18, RTN4IP1, COX5B, PTBP3, ISY1-RAB43, CCNE2, SNORD43, NAGLU, TRIM3, ITGBL1, ITGB1BP1, LOC100133612, ZNF100, RBM42, LOC257396, PSMD13,
APOM, PTPDC1, KIFC3, SNORD81, NIF3L1, POLL, TMEM14B, CTDSP2, HELQ, ARHGAP24, DNAJB12, CBX3P2, PYGO2, NFE2L2, RTF2, TBL1XR1, ING1, HEXIM1, LOC653653, ENDOD1, ZNF765, SMIM19, VRK3, MAPKAPK3, TM4SF20,
STX12, CEP135, TGFBR1, ACP2, ST7-OT4, LOC100288069, CHAF1A, ZFP36L1, MRPL21, GTF2B, ISOC2, RPF1, UMPS, DNAJB9, KIAA0753, ADNP2, MIR2682, PRKG1, IRAK3, SLC25A11, RFXANK, GPATCH11, ZNF513, SKAP2, TAPT1-AS1,
MIR718, PSMA7, PCYOX1, RUFY1, SLC38A10, HADHB, TINF2, PFDN4, KCTD20, GPATCH4, USP45, BCL2L13, ZBTB49, AMACR, FKTN, ZNF789, VAMP4, ATRX, ZNF788P, DRAM2, GPR39, DDHD2, YES1, CWC15, PWWP2A,
STRADA, CNN2, CDC42SE2, HLA-L, SLC39A11, ACTR6, ANKMY2, ZNF547, SS18, PCYT1A, CFAP206, SFXN4, CNTLN, CDCA2, CAVIN3, SUZ12, MFN2, POLR1F, FTL, CS, TBCK, BMPER, FRAT2, E2F5, ZNF69,
GPER1, SH3BGRL3, C1orf174, SMPDL3A, ZCCHC9, C4orf46, GNB1L, IFIT3, LUC7L, ZC3HAV1, MIR3190, CHST7, SNORD70, DMPK, RBM4B, FIGNL1, MIR4521, DRC1, EEF1AKMT2, DHFR2, MED13, LOC100134868, RYBP, MIR4258, TOMM40,
MED16, SAP18, CEP95, TMED10, SEMA3C, SLC35B1, NAA16, SERPINB1, PRMT2, PROSER1, THAP8, C17orf67, GTF2H5, MTF2, ERICH6, LOC100505648, LOC255480, NAXD, ODC1, CARMN, MIR3124, LUM, POLR1H, CDPF1, PHLPP1,
SLC25A36, RITA1, PRCC, ENSA, HMGCS1, NOP53, DIAPH3, COMMD8, UNC13B, PINX1, FBXW8, MYNN, MPP2, NPC2, NCEH1, ARMCX3, MRPL43, ARHGEF11, DHX57, LYSMD1, PPIL2, ZNF302, TMEM184C, UBXN8, RAD9A,
DPT, LYRM2, EMC7, RNF182, FUS, POP4, BBS1, ORMDL2, PES1, ENTPD7, MRPS18A, NMI, UCHL1, MIRLET7I, PSMD5, RUNX1, TNFRSF10D, DCAF13, PMPCA, LOC728558, ZNF708, C2CD3, LOC286059, SGO1, HSD17B11,
COL3A1, HIKESHI, RPL23AP82, SELENOF, LOC100129794, SUPT4H1, AREL1, ZNF655, AAAS, C6orf147, WDPCP, IFIT2, SREBF2, LOC595101, LOC100287036, HOXA6, PPP2R3A, LIMA1, COL5A2, DHRS11, RPL27A, ZNF202, TRIM55, CHIC1, ACBD6,
RPRD2, LOC144486, PTRHD1, AIP, SIDT2, FBF1, LOC645513, LOC646851, CABYR, SMPD2, TMEM167A, PTRH2, UCHL3, TTC4, TIMM8B, PHF1, COIL, RALA, NBR2, AKIRIN1, FAM216A, HSD17B7P2, MCM5, BAZ1A, AIMP2,
SLAIN2, LENG8, PMF1, SNAP23, LARP1B, LOC100505894, RNF139, DMAC2, ARPC4, GUF1, VCF2, HCFC2, MAPKAPK5-AS1, PALS2, VCAM1, FLJ35946, PWP1, HARS1, ZFAT, UIMC1, RPL19, GPCPD1, WNK4, RCBTB1, TBCB,
DHX38, KDM4C, LBX2, LRIG2, POLR3A, CASP4, SGMS2, PCBD2, RNF40, NDUFB3, NBR1, TUFM, STX5, RPL35A, IMP4, VMP1, CEP57, STAT3, FANCE, HFE, MIR760, DNAJC15, EXOSC10, SSBP3, RECQL,
ZSCAN25, STK4, DLEU2, MXRA8, THADA, FUT2BP, PSCA, ZNG1E, FSAF1, DSN1, CENPBD1P, CRPPA, SLF1, NUCB2, DDAH1, FAN1, AZIN2, EDN1, MIA3, SRSF8, PEX5, COQ2, PELO, LOC100499177, SLC8B1,
FANCB, SNORD83B, PDCD11, TNFSF13, TATDN3, HELZ, PIGB, ATRIP, SH2D4A, CAMTA2, UFSP2, ZNF845, ADO, ABTB1, SNHG4, NDUFA12, PLPP1, IL11, HYCC2, BRAP, EIF2AK3, ORC3, HOMER1, LOC400657, GPAT3,
TNFRSF14, DKK1, LINS1, MYSM1, C9orf78, NONO, LOC100289361, SPRTN, PPP2R5B, ING2, ENTPD3-AS1, ISY1, ADORA3, ARFGEF1, MIR423, PEMT, UXT, GABARAP, ARHGEF12, DPY19L1, ITPKC, SEC23A, TECR, PIGH, MAPK7,
LRRC57, MACO1, GM2A, LINC02872, SVIL, ZNF75A, LINC00473, TM2D1, ESM1, NHLRC1, ZNF799, MIR1304, UBE2B, SUPT16H, DMC1, WNT5A, LOC338758, MRPS27, USP9X, PEX10, LRRN4CL, PRKACB, AARS1, CAMSAP2, SCO1,
CDK2AP2, LOC100129034, PTPN21, NUDT22, GTPBP8, APBA3, EIF6, PHOSPHO2, ST6GAL1, IL11RA, CEP63, NDUFB9, ZNF540, ZNF16, NUDT18, SOX12, TROAP, UBR2, PRKN, LOC100287177, GCC2, ALDH7A1, CIDECP1, CIRBP, TTLL7,
S1PR2, ECSIT, ZNF445, LOC100507462, DHTKD1, RAD52, PDCD10, C2orf42, STAM, MOGS, H2BC18, TLE1, ZNF396, STK36, CDC26, BTN3A3, RPAP2, IDH3G, FKBP10, MIR4449, SLEAR, TASOR, ODF2L, VPS16, NMT1,
ZEB1, AMER1, TMEM35B, INO80D, MIR3973, UQCC3, RFT1, MIR3661, ERCC6L2-AS1, ZNF350, MIR4710, SCLY, SOCS7, ZFP37, ZFP14, GTSE1-DT, NUCLEOLIN, WTAP, CAT, EBLN3P, KNTC1, ARHGAP10, JAZF1-AS1, GPR63, LANCL1,
ABCE1, UBAC2, FIG4, LOC100505715, NBPF3, KHNYN, CBR1, RASA1, ZNHIT1, ZBTB26, CFAP20DC, SDF2, FDPS, ACY1, CLP1, NFYA, HNRNPA2B1, CMSS1, EIF2B1, COG4, TXNL4B, BCHE, INTS6L, ATN1, PAIP1,
NPDC1, SP100, FHL2, POLQ, LOC286190, CCT3, IL17RC, ZNF433, E2F3, GSDME, DCAF15, EIF2B5, LRRC56, GSTO2, RUNX2, PHOSPHO2-KLHL23, FKBP15, GPC6, TIMM17B, TRIM38, CDC23, H2AC12, SUCLA2, CSPG4, HSPA9,
AK9, OGFRL1, ANKRD12, ASH2L, AASS, NOC3L, MPHOSPH10, ZNF343, SMIM10, RPA1, TRAM1, ATRAID, ESPL1, AMD1, LPCAT3, CCDC80, ZNF689, MIR3120, TLR3, KCTD5, CMC2, ZNF615, NDUFA11, HEATR3, WDR55,
RUFY2, PDE7A, NCOA7, NUFIP1, DR1, ELP4, MPI, MLKL, MRPS12, PAPOLG, UBR1, CDH2, LINC00265, RAD17, EED, ZNF641, KIF15, EIF1AD, TACC1, MKKS, LOC100133091, MCMBP, CARHSP1, TEAD2, C22orf23,
GNPNAT1, CCNG2, ZC2HC1A, MAP3K7, CCNI, DPM1, MAK16, CCDC28A, POLE2, EPM2A, PPP2R3C, CALM1, OXA1L, HEMK2, SP3, EME2, TP53, NDUFC2-KCTD14, LRPPRC, H2AC25, ZNF783, ARPIN, SLC25A10, PYCR1, WDR83

Set: H3K27ac fibroblast of lung hg19
